BI-847325
Homo sapiens, Harmonizome dataset DGIdb Drug Targets 2026

Link: https://dgidb.org/results?searchType=drug&searchTerms=BI-847325
Set type: drug
Association: protein-drug associations by data aggregation and curation
Measurement: association by data aggregation

Genes (8):
- AURKC (aurora kinase C)
- LATS1 (large tumor suppressor kinase 1)
- MAP2K2 (mitogen-activated protein kinase kinase 2)
- MAP2K1 (mitogen-activated protein kinase kinase 1)
- AURKA (aurora kinase A)
- AURKB (aurora kinase B)
- NRAS (NRAS proto-oncogene, GTPase)
- BRAF (B-Raf proto-oncogene, serine/threonine kinase)
